microRNA set: FAU
Species: Homo sapiens
Database: miEAA, NPInter mature

microRNAs (21):
- hsa-miR-708-3p
- hsa-miR-21-3p
- hsa-miR-129-2-3p
- hsa-miR-4256
- hsa-miR-425-3p
- hsa-miR-543
- hsa-miR-3133
- hsa-miR-744-3p
- hsa-miR-23a-3p
- hsa-miR-875-3p
- hsa-miR-3148
- hsa-miR-129-5p
- hsa-miR-127-5p
- hsa-miR-619-3p
- hsa-miR-221-3p
- hsa-miR-140-3p
- hsa-miR-7-2-3p
- hsa-miR-4294
- hsa-miR-214-3p
- hsa-miR-223-3p
- hsa-miR-155-3p
